Organism: Mus musculus
Source: Gene Ontology annotations
Aspect: biological process
Evidence codes: IEA electronic annotation; IMP mutant phenotype; ISO sequence orthology; ISS sequence or structural similarity

Genes annotated directly (5):
- Ncoa3 (nuclear receptor coactivator 3): involved in, ISO
- Gprin3 (GPRIN family member 3): acts upstream of or within, IMP (occurs in corpus striatum) PMID:31363062
- Ubr5 (ubiquitin protein ligase E3 component n-recognin 5): acts upstream of or within, ISO
- Vdr: acts upstream of or within, ISO | involved in, IMP PMID:9295274; ISS; IEA; ISO
- Pim1 (Pim1, proto-oncogene, serine/threonine kinase): involved in, IEA; ISO

GO term: vitamin D receptor signaling pathway
A nuclear receptor-mediated signaling pathway initiated by vitamin D binding to an intracellular receptor of the nuclear receptor protein family, and ending with regulation of a downstream cellular process, e.g. transcription.
Identifier: GO:0070561
Synonyms: intracellular vitamin D receptor signaling pathway; nuclear receptor-mediated vitamin D signaling pathway; VDR signaling pathway; vitamin D receptor signalling pathway
Parent terms: is a hormone-mediated signaling pathway; is a nuclear receptor-mediated signaling pathway; part of cellular response to vitamin D
